# resistance to chemicals: decreased (spermidine)

Organism: Nakaseomyces glabratus CBS 138
Source: Candida Genome Database phenotype annotations

Genes whose perturbation gives this phenotype (2):
- TPO3: null, haploid, classical genetics PMID:24576949
- TPO4 (Tpo4p): null, haploid, classical genetics PMID:33573089

Parent terms: is a resistance to chemicals: decreased
